Organism: Homo sapiens
Source: DisGeNET, all sources
Class: Disease or Syndrome

Score below 0.1, mostly text-mined (9):
KIF11, NR3C2, CHM, HADHA, NDP, MAP2K7, FZD4, PLK4, TUBGCP4

Disease: Choroidal and/or chorioretinal disorder
UMLS: C0339383
